Disease: congenital nongoitrous hypothyroidism 9
Species: Homo sapiens
Database: Alliance of Genome Resources disease annotations
Description: A congenital hypothyroidism characterized by a small thyroid gland with low free T4 levels and inappropriately normal levels of thyroid-stimulating hormone that has material basis in hemizygous mutation in the IRS4 gene on chromosome Xq22.3.
Identifier: DOID:0111835
Synonyms: CHNG9; IRS4-RELATED CONDITION
Parent terms: is a X-linked recessive disease; is a Congenital Nongoitrous Hypothyroidism
Evidence codes: IAGP association of genotype and phenotype

Associated genes (1):
- IRS4 (insulin receptor substrate 4): implicated, IAGP
